microRNA set: NONHSAG033909
Species: Homo sapiens
Database: miEAA, NPInter mature

microRNAs (2):
hsa-miR-139-3p, hsa-miR-187-3p
